# GATA5 (GATA binding protein 5)

Organism: Homo sapiens
Source: TFLink, small- and large-scale evidence

Targets (1):
SLC5A1
